Organism: Homo sapiens
Source: Harmonizome dataset GeneRIF Biological Term Annotations
Set type: biological term
Association: gene-biological term associations from literature-supported statements describing functions of genes
Measurement: association by literature curation

Genes (12):
CXCR4, SERPINF1, LAMP3, PTPN6, PTPN11, PTGS2, CCL20, CCR5, CD209, IFNG, VEGFA, PPARG

Set: condyloma
